Disease: nuclear type mitochondrial complex I deficiency 35
Species: Caenorhabditis elegans
Database: Alliance of Genome Resources disease annotations
Description: A nuclear type mitochondrial complex I deficiency that has material basis in homozygous or compound heterozygous mutation in the NDUFB10 gene on chromosome 16p13.3.
Identifier: DOID:0112139
Synonyms: MC1DN35; MITOCHONDRIAL COMPLEX 1 DEFICIENCY, NUCLEAR TYPE 35; NDUFB10-related condition
Parent terms: is a autosomal recessive disease; is a nuclear type mitochondrial complex I deficiency
Evidence codes: IEA electronic annotation

Associated genes (1):
- ndub-10 (NADH dehydrogenase): implicated via orthology, IEA based on NDUFB10 (Hsa)
